female-restricted Wieacker-Wolff syndrome
Mus musculus, Alliance of Genome Resources disease annotations

A syndromic X-linked intellectual disability that has material basis in heterozygous mutation in the ZC4H2 gene on chromosome Xq11.

Identifier: DOID:0061015
Synonyms: WIEACKER-WOLFF SYNDROME, FEMALE-RESTRICTED; WRWFFR
Parent terms: is a syndromic X-linked intellectual disability; is a X-linked dominant disease
Evidence codes: IEA electronic annotation

Associated genes (1):
- Zc4h2 (zinc finger, C4H2 domain containing): implicated via orthology, IEA based on ZC4H2 (Hsa)
